Phenotype: wound healing
Species: Danio rerio
Database: ZFIN single-gene phenotypes, by affected structure or process
Description: The series of events that restore integrity to a damaged tissue, following an injury.
Identifier: GO:0042060
Parent terms: is a response to wounding
Child terms with annotated genes: blood coagulation (13)
Aspect: biological process

Genes whose perturbation gives this phenotype (60):
- ikbkb (inhibitor of nuclear factor kappa B kinase subunit beta): (decreased occurrence) ikbkb<sq302/sq302> ZDB-PUB-170817-11
- unm_t30854: (quality) unm_t30854<t30854> (TU) ZDB-PUB-060606-1
- unm_t30855: (quality) unm_t30855<t30855> (TU) ZDB-PUB-060606-1
- unm_t30856: (quality) unm_t30856<t30856> (TU) ZDB-PUB-060606-1
- unm_t30857: (quality) unm_t30857<t30857> (TU) ZDB-PUB-060606-1
- unm_t30858: (quality) unm_t30858<t30858> (TU) ZDB-PUB-060606-1
- unm_t30860: (quality) unm_t30860<t30860> (TU) ZDB-PUB-060606-1
- unm_t30861: (quality) unm_t30861<t30861> (TU) ZDB-PUB-060606-1
- unm_t30862: (quality) unm_t30862<t30862> (TU) ZDB-PUB-060606-1
- unm_t30863: (quality) unm_t30863<t30863> (TU) ZDB-PUB-060606-1
- unm_t30891: (quality) unm_t30891<t30891> (TU) ZDB-PUB-060606-1
- unm_t30892: (quality) unm_t30892<t30892> (TU) ZDB-PUB-060606-1
- unm_t30893: (quality) unm_t30893<t30893> (TU) ZDB-PUB-060606-1
- unm_t30895: (quality) unm_t30895<t30895> (TU) ZDB-PUB-060606-1
- unm_t30914: (quality) unm_t30914<t30914> (TU) ZDB-PUB-060606-1
- unm_t30915: (quality) unm_t30915<t30915> (TU) ZDB-PUB-060606-1
- unm_t30916: (quality) unm_t30916<t30916> (TU) ZDB-PUB-060606-1
- unm_t30917: (quality) unm_t30917<t30917> (TU) ZDB-PUB-060606-1
- unm_t30918: (quality) unm_t30918<t30918> (TU) ZDB-PUB-060606-1
- unm_t30919: (quality) unm_t30919<t30919> (TU) ZDB-PUB-060606-1
- unm_t30922: (quality) unm_t30922<t30922> (TU) ZDB-PUB-060606-1
- unm_t30923: (quality) unm_t30923<t30923> (TU) ZDB-PUB-060606-1
- unm_t30924: (quality) unm_t30924<t30924> (TU) ZDB-PUB-060606-1
- unm_t30925: (quality) unm_t30925<t30925> (TU) ZDB-PUB-060606-1
- unm_t30926: (quality) unm_t30926<t30926> (TU) ZDB-PUB-060606-1
- unm_t30929: (quality) unm_t30929<t30929> (TU) ZDB-PUB-060606-1
- unm_t30930: (quality) unm_t30930<t30930> (TU) ZDB-PUB-060606-1
- unm_t30931: (quality) unm_t30931<t30931> (TU) ZDB-PUB-060606-1
- unm_t30932: (quality) unm_t30932<t30932> (TU) ZDB-PUB-060606-1
- unm_t30933: (quality) unm_t30933<t30933> (TU) ZDB-PUB-060606-1
- unm_t31000: (quality) unm_t31000<t31000> (TU) ZDB-PUB-060606-1
- unm_t31001: (quality) unm_t31001<t31001> (TU) ZDB-PUB-060606-1
- unm_t31006: (quality) unm_t31006<t31006> (TU) ZDB-PUB-060606-1
- unm_t31079: (quality) unm_t31079<t31079> (TU) ZDB-PUB-060606-1
- unm_t31080: (quality) unm_t31080<t31080> (TU) ZDB-PUB-060606-1
- unm_t31082: (quality) unm_t31082<t31082> (TU) ZDB-PUB-060606-1
- unm_t31084: (quality) unm_t31084<t31084> (TU) ZDB-PUB-060606-1
- unm_t31085: (quality) unm_t31085<t31085> (TU) ZDB-PUB-060606-1
- unm_t31119: (quality) unm_t31119<t31119> (TU) ZDB-PUB-060606-1
- unm_t31159: (quality) unm_t31159<t31159> (TU) ZDB-PUB-060606-1
- unm_t31160: (quality) unm_t31160<t31160> (TU) ZDB-PUB-060606-1
- unm_t31161: (quality) unm_t31161<t31161> (TU) ZDB-PUB-060606-1
- unm_t31185: (quality) unm_t31185<t31185> (TU) ZDB-PUB-060606-1
- unm_t31186: (quality) unm_t31186<t31186> (TU) ZDB-PUB-060606-1
- unm_t31284: (quality) unm_t31284<t31284> (TU) ZDB-PUB-060606-1
- unm_t31285: (quality) unm_t31285<t31285> (TU) ZDB-PUB-060606-1
- unm_t31327: (quality) unm_t31327<t31327> (TU) ZDB-PUB-060606-1
- unm_t31412: (quality) unm_t31412<t31412> (TU) ZDB-PUB-060606-1
- unm_t31437: (quality) unm_t31437<t31437> (TU) ZDB-PUB-060606-1
- unm_t31438: (quality) unm_t31438<t31438> (TU) ZDB-PUB-060606-1
- unm_t31439: (quality) unm_t31439<t31439> (TU) ZDB-PUB-060606-1
- unm_t31440: (quality) unm_t31440<t31440> (TU) ZDB-PUB-060606-1
- unm_t31483: (quality) unm_t31483<t31483> (TU) ZDB-PUB-060606-1
- unm_t31484: (quality) unm_t31484<t31484> (TU) ZDB-PUB-060606-1
- unm_t31485: (quality) unm_t31485<t31485> (TU) ZDB-PUB-060606-1
- unm_t31486: (quality) unm_t31486<t31486> (TU) ZDB-PUB-060606-1
- unm_t31487: (quality) unm_t31487<t31487> (TU) ZDB-PUB-060606-1
- unm_t31488: (quality) unm_t31488<t31488> (TU) ZDB-PUB-060606-1
- unm_t31489: (quality) unm_t31489<t31489> (TU) ZDB-PUB-060606-1
- vim (vimentin): (decreased process quality) AB + MO2-vim ZDB-PUB-180118-5

Further genes annotated to more specific terms (13):
bambia, dcbld2, esama, f7, f8, g6fl, gp1ba, hpn, itga2b, lrrc32, nfe2, prkcaa, prkcbb
